# gap junction channel activity

Organism: Macaca mulatta
Source: Gene Ontology annotations
Aspect: molecular function
Evidence codes: IBA biological aspect of ancestor; IEA electronic annotation; ISS sequence or structural similarity

A wide pore channel activity that enables a direct cytoplasmic connection from one cell to an adjacent cell. The gap junction can pass large solutes as well as electrical signals between cells. Gap junctions consist of two gap junction hemi-channels, or connexons, one contributed by each membrane through which the gap junction passes.

Genes annotated directly (1):
- GJB2 (gap junction protein beta 2): enables, IBA; IEA; ISS

Genes annotated directly: enables, IBA (8):
- GJA4 (gap junction protein alpha 4)
- GJB1 (gap junction protein beta 1)
- GJB3 (gap junction protein beta 3)
- GJB5 (gap junction protein beta 5)
- GJC1 (gap junction protein gamma 1)
- GJC3 (gap junction protein gamma 3)
- GJD2 (gap junction protein delta 2)
- GJD4 (gap junction protein delta 4)

Genes annotated directly: enables, IBA; IEA (7):
GJB4 GJA10 GJB6 GJC2 GJA8 GJA3 GJA1

Further genes annotated to more specific terms (3):
- PANX3 (pannexin 3)
- GJA5 (gap junction protein alpha 5)
- GJD3 (gap junction protein delta 3)

Identifier: GO:0005243
Synonyms: innexin channel activity
Parent terms: is a wide pore channel activity
Child terms with annotated genes: gap junction hemi-channel activity (4); gap junction channel activity involved in cell communication by electrical coupling (7)
